Compound: PD172179
Species: Homo sapiens
Database: Probes & Drugs

Targets (4):
- BRD4 (bromodomain containing 4): biochemical pActivity 8.43
- BRD3 (bromodomain containing 3): cellular pActivity 6.8
- BRD2 (bromodomain containing 2): cellular pActivity 6.8
- VHL (von Hippel-Lindau tumor suppressor): biochemical pActivity 8.43
